PMID20684608C35
Homo sapiens, Probes & Drugs

Targets (5):
- CDC42BPA (CDC42 binding protein kinase alpha): biochemical pActivity 6.17
- LATS2 (large tumor suppressor kinase 2): inhibitor
- ROCK1 (Rho associated coiled-coil containing protein kinase 1): inhibitor; biochemical pActivity 8.0
- ROCK2 (Rho associated coiled-coil containing protein kinase 2): inhibitor; biochemical pActivity 9.0; cellular pActivity 7.29
- STK38 (serine/threonine kinase 38): inhibitor
